# progressive familial intrahepatic cholestasis 1

Organism: Xenopus tropicalis
Source: Alliance of Genome Resources disease annotations
Evidence codes: IEA electronic annotation

A progressive familial intrahepatic cholestasis characterized by autosomal recessive inheritance that has material basis in mutation in the ATP8B1 gene on chromosome 18q21.

Associated genes (1):
- atp8b1 (ATPase phospholipid transporting 8B1): implicated via orthology, IEA based on ATP8B1 (Hsa)

Identifier: DOID:0070226
Synonyms: Byler's disease; Byler disease; fatal intrahepatic cholestasis; FIC1 deficiency; PFIC1; progressive familial intrahepatic cholestasis
Parent terms: is a autosomal recessive disease; is a progressive familial intrahepatic cholestasis
